Six2 (sine oculis-related homeobox 2)
Mus musculus, TFLink, small-scale evidence

Targets (6):
- Wnt4 (WNT family member 4): chromatin immunoprecipitation assay, inferred by curator [GTRD, TRRUST]; PMID 29087512, 27924024, 22902740
- Oxsr1 (oxidative-stress responsive 1): chromatin immunoprecipitation assay, inferred by curator [GTRD, TRRUST]; PMID 24598167, 29087512, 27924024
- Osr1 (odd-skipped related transcription factor 1): inferred by curator [TRRUST]; PMID 24598167, 29087512
- Gdnf (glial cell line derived neurotrophic factor): inferred by curator [TRRUST]; PMID 29087512, 15327782
- Fgf8 (fibroblast growth factor 8): inferred by curator [TRRUST]; PMID 29087512, 22902740
- Zeb2 (zinc finger E-box binding homeobox 2): chromatin immunoprecipitation assay, inferred by curator [GTRD, TRRUST]; PMID 29087512, 27924024, 25348955
